Organism: Mus musculus
Source: Mouse Genome Informatics, Mammalian Phenotype annotations of single-gene genotypes

Genes whose perturbation gives this phenotype (2):
- Krt10 (keratin 10): Krt10<tm2Tmm>/Krt10<tm2Tmm> PMID:11408568
- Lbr (lamin B receptor): Lbr<ic>/Lbr<ic> PMID:830768

Phenotype: increased keratohyalin granule size
increased size of the irregularly shaped basophilic granules in the cells of the stratum granulosum of the epidermis that may play a role in keratinization and barrier function
Identifier: MP:0009606
Synonyms: increased keratohyaline granule size
Parent terms: is a abnormal keratohyalin granule morphology
